Gene list: type 2 diabetes mellitus
Species: Homo sapiens
Database: Harmonizome dataset DISEASES Experimental Gene-Disease Association Evidence Scores
Description: A diabetes mellitus that involves high blood glucose resulting from cells fail to use insulin properly. (Human Disease Ontology, DOID_9352)
Set type: disease
Association: gene-disease associations by integrating evidence from experimental studies
Measurement: genetic association by data aggregation from genome-wide association and other genetic association studies

Genes (273):
G6PC2, MADD, ABO, PCSK1, FN3KRP, HK1, ARAP1, FTO, GCK, MAEA, HFE, C2CD4A, ABCB11, HECTD4, ADRA2A, HHEX, GCKR, FADS1, BCL11A, CRY2, TMPRSS6, GLIS3, MTNR1B, CETP, APOC1,
SLC2A2, GIPR, PROX1, CDKAL1, FITM2, ARPIN, GCC1, ZFAND3, LARP6, PAX4, PRC1, HNF4A, DUSP9, SPC25, PHYHIPL, TP53INP1, NDUFAF6, KCNJ11, THADA, IGF1, CCNQ, C11orf65, SRR, SGSM2, JAZF1,
SPTA1, RASGRP1, HMGA2, ATP11AUN, OAS1, SPRY2, GRK5, LAMA1, PEPD, HMG20A, CTBP1-DT, ADAMTS9, SLC30A8, ANK1, COBLL1, WFS1, CDC123, KCNK16, SGCG, APOB, HNF1A, OASL, ZMAT4, ST6GAL1, NPRL3,
SDHAF4, CHCHD2P9, C2CD4B, VPS26A, NOTCH2, ADCY5, FZD3, TMEM163, PSRC1, VPS13C, KCNQ1, MTAP, TCF7L2, SNX7, AHI1, DCD, SLC9B2, NOG, SMARCAD1, THSD4, CXCR4, PCNX2, SLC39A10, ARHGAP15, LPL,
CADPS, SEC61G, AP3B1, DARS2, CAMTA1, ZSWIM3, CETN3, PCNX1, TMEFF2, ADAD2, IDE, AZIN1, LIPC, NALF1, NR1I3, PCBP3, SYT1, ZBTB20, COX6A1, IGF2BP2, TSPAN8, HLA-DQA2, SLC31A2, SORCS2, HNF1B,
GALNT18, MPHOSPH6, TEDDM1, RBMS1, RBM26, PDS5B, ZNF385D, GABRG3, EIF2B5, KCNU1, PPARG, CCN4, STXBP6, RBM38, RHOU, BTG1, PDE1C, KIF11, PPP2R2C, CACNA1D, AMPD3, PDE4B, HFM1, CNTN6, ZBTB16,
KCNC2, PALM2AKAP2, ZPLD1, SPATA31B1P, PLAC9, ADIPOQ, SCARB2, TGFBR3, SLCO3A1, CCBE1, NTN1, CACNA1C, MAP3K1, VEGFA, ABCA1, GAS1, AKR1E2, HUNK, TBC1D21, KLHL42, ZFPM2, HDAC9, SNURF, ZNF350, MED13L,
SYK, ANXA11, PTH1R, SHROOM2, ARID1B, TCERG1L, PTPDC1, CACNG2, PTGFRN, ACHE, SACK1B, ASS1P10, TGFBR2, CDH13, POU5F1B, BPI, DGKB, CASR, SPECC1, REEP3, ADGRV1, PRDM5, CCNJL, POM121L4P, SEC23A,
PDZD2, PRKD1, PTPRD, PTPRM, SEC16B, SEZ6L, AMY1A, BNC2, SDHAF3, TMEM61, CFB, TMEM135, IL1RAPL2, EEF1E1, IGFBP3, CHSY3, ALPP, TRERF1, KCNA10, VPS13A, SLC44A3, XXYLT1, USP12, PEX5L, CACNG3,
NMNAT2, CR2, SLC35B3, STAC, SAP30L, TCEAL2, SI, ZNF239, CHUK, LINC00523, IL1B, ANKRD50, PRL, CCDC33, CPVL, PIEZO2, CDK1, COL4A1, SLC19A3, STK32C, MARCHF1, C8orf48, MACROD2, LPIN2, CCDC92,
DLGAP2, WWOX, TRAFD1, PLS1, KLHL1, OR7E85P, RPL6, OLIG2, ACP7, ICA1, STUM, ARGLU1, FOXP1, KIAA1671, ZFAND6, ULBP3, DSG3, VAV2, TSPAN5, PTPRR, IL1A, ANTXR2, ZNF608
